Transcription factor: GPBP1L1 (GC-rich promoter binding protein 1 like 1)
Species: Homo sapiens
Database: TransmiR v3, ChIP-seq

Level 1: binding at a predicted promoter (4):
hsa-mir-10396a, hsa-mir-12136, hsa-mir-3648-2, hsa-mir-4485
